Organism: Drosophila melanogaster
Source: Gene Ontology annotations
Aspect: biological process
Evidence codes: IMP mutant phenotype

Genes annotated directly (6):
- Doc1 (Dorsocross1): involved in, IMP PMID:16221729
- Doc2 (Dorsocross2): involved in, IMP PMID:16221729
- Doc3 (Dorsocross3): involved in, IMP PMID:16221729
- kuz (kuzbanian): involved in, IMP PMID:16713197
- pnr (pannier): involved in, IMP PMID:16221729
- tin (tinman): involved in, IMP PMID:16221729

Further genes annotated to more specific terms (18):
robo2, fz, EcR, htl, Ubx, Col4a1, abd-A, pyr, sd, wg, fand, fz2, svp, mid, dpp, simj, LanB1, H15

GO term: cardiocyte differentiation
The process in which a relatively unspecialized cell acquires the specialized structural and/or functional features of a cell that will form part of the cardiac organ of an individual.
Identifier: GO:0035051
Synonyms: cardiac cell differentiation; heart cell differentiation
Parent terms: is a cell differentiation; part of heart development
Child terms with annotated genes: cardioblast differentiation (15); cardiac cell development (3); cardiac muscle cell differentiation (4); cardiac cell fate commitment (12)
